# maintenance of synapse structure

Organism: Homo sapiens
Source: SynGO expert annotations, shown on human orthologs

Genes annotated directly (6):
- APPL1 (adaptor protein, phosphotyrosine interacting with PH domain and leucine zipper 1): (Cultured neurons, RNAi / shRNA, Antibody, Confocal) PMID 21236345
- GRN (granulin precursor): (Cultured neurons, RNAi / shRNA, Confocal, Whole-cell patch clamp) PMID 29398357
- L1CAM (L1 cell adhesion molecule): (Intact tissue, Genetic transformation, RNAi / shRNA, Over-expression, Antibody, Confocal) PMID 30846310
- PLXNA4 (plexin A4): (Intact tissue, RNAi / shRNA, Whole-cell patch clamp) PMID 24831527
- SEMA3A (semaphorin 3A): (Intact tissue, RNAi / shRNA, Confocal, Whole-cell patch clamp) PMID 24831527
- SORT1 (sortilin 1): (Cultured neurons, RNAi / shRNA, Confocal, Whole-cell patch clamp) PMID 29398357

Further genes annotated to more specific terms (17):
ADGRL3 ARF6 CADM1 CSMD2 DGKZ HSPA8 ITGB1 ITGB3 OPHN1 PRICKLE1 PRICKLE2 PSD SYNGAP1 TENM1 TENM2 TENM3 TENM4

Identifier: GO:0099558
Parent terms: under synapse organization
Child terms with annotated genes: maintenance of alignment of postsynaptic density and presynaptic active zone (4); maintenance of postsynaptic specialization structure (13)
